Gene list: Nucleus of the solitary tract, gelatinous part
Species: Mus musculus
Database: Enrichr library Allen Brain Atlas
Set type: genes expressed above or below the brain average in a brain structure
Resource: http://www.brain-map.org/

Up-regulated or higher (301):
A2m, A4galt, Abcb11, Abcc4, Abhd8, Acaca, Acsl3, Adamts10, Adora3, ADSS, Agr2, Ahctf1, Aicda, Aif1, Akap3, Akr1b1, Aldh1a3, Alms1, Alx1, Ankrd61, Antkmt, Apcs, Apoa5, Arhgef16, Arid5b,
Armcx5, Asb15, Asb2, Atp1b4, Awat1, Bbs1, Bcl10, Bhmt2, Bivm, Bmp2, Bpifa3, C12ORF29, C12ORF73, C16ORF58, C16ORF92, C17ORF70, C1galt1c1, C3ORF33, Catsper1, Ccdc15, Ccdc154, Ccdc90b, Ccl11, Ccl17, Ccna2,
Cd163, Cd3e, Cd80, Cdh5, Celsr1, Cep68, Chchd4, Chm, Chrnb1, Chst8, Clec1a, Cngb3, Col8a1, Commd8, Cpa4, Cst7, Ctnna3, Ctnnbip1, Ctrl, CXORF21, Dcdc5, Ddx11, DEFB116, Dll4, Dntt,
Dsc2, Egfl8, EIF2S3, Eif4ebp3, Elf3, Elf4, Emd, Etv3, Evx1, F11r, F13a1, Fam170a, Fan1, Fastkd2, Fech, Fgfr4, Fmn1, Fzd10, Fzd4, Gab1, Gabpa, Gabrr2, Gal3st2, Galr2, Gatad1,
Gcc1, Gdf15, Gemin5, Gfra3, Ghr, Gjb3, Gkap1, Gpr101, Gpr153, Gpr22, Greb1l, Grem2, Gstm2, Gsto2, H13, Haus1, Haus6, Hddc3, Hdhd3, Higd1b, Hmgb4, Hmmr, Hmox1, Hmx1, Hmx3,
Hoxa2, Hpx, Id1, Ido1, Ifne, Ift27, Ift74, Igf1, Igfbp3, Igsf5, Inmt, Ints11, Iqch, Iqgap1, Itga10, Kcna5, KIAA0391, Kl, Klhl25, Klkb1, Krt17, Krt35, Lax1, Nrl, Lcn6,
Leprot, Lgals4, Lhfpl2, Lin9, Lman1l, Lrch2, Lrp5, Lrrc10, Lrrc15, Lrrc34, Lrriq4, Ly6g6c, Lztfl1, Mad1l1, Mafk, Marchf7, Mast4, Mavs, Mb, Mbd3l1, Mettl27, Mfap5, Mgam, Mier3, Mitf,
Mkks, Myo7a, Myot, Ndst2, Nfatc2ip, Nmu, Nodal, Npff, Npffr2, Nsdhl, Ntrk1, Oat, Olig3, Or10c1, Or10q1, OR51T1, Ormdl1, Otx2, P2ry14, Pacc1, Pafah1b3, Panx1, Parn, Parvb, Patl2,
Pax4, Pcsk4, Pde3b, Phf6, Pigx, Pkd1l2, Plac8, Plekha3, Plekhm1, Plin2, Ppfibp2, Prex2, Prpf3, Psen1, Ptcra, Ptov1, Pus7, Rasgrp3, Rbl1, Rbm47, Rbms3, Rbpms2, Rem1, Rgn, Rgs5,
Rhbdf1, Rs1, Rtl5, S1pr3, Samhd1, Saxo1, Scgn, Scn9a, Sdr16c5, Selenon, Senp7, Senp8, Serac1, Serpinb12, Siglec1, Slc23a3, Slc30a7, Slc35b1, Slc35d1, Slc39a9, Slc5a9, Slco1c1, Spaca7, Spata24, Spint4,
Spmap2, Srd5a1, St8sia4, Stk36, Taar5, Tada2b, Taf7l, Tagln2, TAZ, Tbata, Tbpl2, Tbx10, Tbx6, Tex22, Tgfb1, Tgfb2, Tmc7, Tmem192, Tmem43, Tmem67, Tmod3, Tmtc4, Tmx1, Tnfsf8, Trmt112,
Trp53, Trpv1, Tshb, Ttc34, Txn1, Txnrd3, Tyw3, Ubap2, Ubfd1, Ushbp1, Vegfb, Vrtn, Wfikkn1, Wt1, Xpnpep2, Zc3h12c, Zfp341, Zfp516, Zfp704, Zfp786, Zfp846, Zfp865, Zfx, Zmym4, ZNF251,
ZNF773

Down-regulated or lower (300):
Eif3i, Rgmb, Polr2h, Hhipl2, Slc3a1, Lrrc40, Chchd6, Cplx4, Bsnd, Adat1, Senp1, Rnpc3, Ido2, Zbtb33, Gypc, B3gnt3, Isca1, Gpr4, Twsg1, C17ORF53, Plekhf1, Klhdc4, Tcl1, Ltf, Tmem144,
G3bp1, C11ORF24, Derl1, Mrpl36, Ifrd2, Rbm11, Ect2, Rarres1, Strc, Fgb, Nup88, Gast, Tubg2, Arhgap24, Clcnkb, Trim60, Nono, Cog8, Cdc42ep1, Hsd3b2, Zdhhc12, Cgrrf1, Riok2, Krt16, Smc5,
Edf1, Gbp7, Nnmt, Myoz1, Nmi, Isg20, Gna15, Slc41a2, Sav1, Gamt, Comt, Pkm, Hsd3b1, Cog2, Nans, Nedd4l, Proc, Ttc8, Tmem45b, Trappc9, Fbxo30, Or4k2, Atcay, Upp2, Mepce,
Fbxl8, Edaradd, Fam20b, Ccdc77, Med27, Tagap, Tex13b, Fbp2, Slc19a3, Crls1, C14ORF39, Polr3f, Col22a1, Nrap, Rad9b, Uhrf1, Apoc4, Dapk2, Lrrc42, Cpxm2, Kif2c, Or5a1, Nr5a1, Mfap2, C1ORF177,
KIAA1751, Il5ra, Igsf9, Serpinb11, Bspry, Agxt, Svbp, Tia1, Heatr6, Farp2, Olah, Ddb2, Cd7, Anxa13, Dpagt1, Or13g1, Gnmt, Zscan10, Slc4a1ap, Rab24, Mcoln2, Chac2, Ssu72, Phf23, Gatd1,
Bhlha15, Scly, Nek6, Dhrs11, Qpct, Airim, Vti1b, Fbxl20, Sult1c2, Utp4, Apip, Cenpm, Cd40, Yipf5, Flcn, Lmbr1, Pigyl, Mapk7, Pou1f1, Xrcc4, Megf6, Gnl3, Cep57l1, Mrps16, Hgfac,
Pdc, Luc7l, FAHD2B, Tm9sf1, Brox, Poglut2, Emcn, Eya2, Hyal1, Hsd17b4, Hbs1l, 1700024G13Rik, Spata1, Nxnl1, Sirpb1a, Dtx2, Gpr3, Emp3, Fam47c, Ltv1, Zfyve1, Tlcd4, Fancd2, Cdc42se1, Xrcc2,
Eif3m, Eng, Rnft1, C12ORF10, Elp2, Zfp422, Sema5b, Alkbh7, Rpap2, Tssk2, Areg, Sgce, Copb1, Ahsa1, Proz, Pole3, Diaph3, Fbp1, Accs, Rhebl1, Eif3b, Pirb, Mprip, Fank1, Lenep,
Aldh3a2, Eaf2, Mageh1, Duoxa2, Pck2, CYP3A5, Tmem179b, OR1L6, Krtcap3, Pafah1b2, Sys1, Appbp2, Tceal7, Mrpl30, B9d2, Tspyl1, Nudc, OR2T8, FUT10, Azgp1, Nck2, Nox4, Btg3, Srpx2, Padi6,
Cldn18, Snrnp70, Erlec1, Esm1, Zfpl1, Bcl2l14, Stmn4, Nxt1, Cdc42ep2, Fam110a, Myl6b, Vmo1, Klf15, Lyl1, Thap1, Cryz, Zdhhc4, Ctse, Abhd13, Cxcl17, Tpk1, Blk, Kcnk10, Nat8l, Gin1,
C16ORF70, Sh3yl1, Ube2h, Morc1, Mdfi, Ms4a2, Arf6, Vma22, Kbtbd4, Pan3, Enox1, SERPINA1, Polr1g, Araf, Cdca3, C10ORF32, Rnf180, Eps8l2, Cwf19l1, Alas1, Jaml, Stim1, Nsun4, Aup1, Cd5,
Pum1, Ube2i, Banp, Timm17b, C1ORF56, Arsk, Dync1li1, Il23a, Lox, Cbx2, ZNF644, Zfand6, Cd86, Itgb7, Reep3, Mtmr10, Yipf4, Amacr, Cdca7, C11ORF54, Sqor, Mbl2, Washc3, Tex101, Rrh
